# negative regulation of organelle organization

Organism: Homo sapiens
Source: Harmonizome dataset GO Biological Process Annotations
Set type: biological process
Association: gene-biological process associations from curated gene annotations
Measurement: association by literature curation

Any process that decreases the frequency, rate or extent of a process involved in the formation, arrangement of constituent parts, or disassembly of an organelle. (Gene Ontology, GO_0010639)

Genes (253):
ACAA2, ACD, ADD1, ADD2, AICDA, AKT1, ANAPC1, ANAPC10, ANAPC11, ANAPC2, ANAPC4, ANAPC5, ANAPC7, ANKRD27, APC, APOBEC1, ARAP1, ARFGEF1, ARHGAP6, ARHGEF2, ARRB2, ATG5, ATG7, ATM, AURKA,
AURKAIP1, AURKB, AVIL, AVP, BCL2L1, BCOR, BMERB1, BMP4, BMP7, BNIP3, BRCA1, BUB1, BUB1B, BUB3, CAPG, CAPZA1, CAPZA2, CAPZA3, CAPZB, CAV3, CCNB1, CCNF, CDC16, CDC20, CDC23,
CDC26, CDC27, CDK5RAP2, CENPF, CHEK1, CHMP2A, CHMP4A, CHMP4B, CIB1, CKAP2, CLASP1, CLASP2, CLIP3, CORO1A, CORO1B, CSNK2A1, CSNK2A2, CTBP1, DLC1, DMRT1, DMTN, DNMT1, DNMT3B, EML2, EML4,
EPS8, ERCC1, ERCC4, ESPL1, ESPN, EVI5L, FBXO43, FBXO5, FGF13, FGFR2, FGFR3, FHOD3, FKBP4, FLCN, FOXP3, FXN, GMFB, GMFG, GPX1, GSN, HDAC6, HGF, HIGD1A, HORMAD1, IER3,
IGF1, INPP5J, INPP5K, INSIG1, JARID2, KANK1, KATNB1, KDM1A, KDM3A, KDM5A, KLHL22, LIF, LIG3, LIMA1, LMNA, LMOD1, LMOD2, LMOD3, LRRK2, MACROH2A1, MAD1L1, MAD2L1, MAD2L2, MALSU1, MAP6D1,
MAPRE1, MECP2, MID1, MID1IP1, MPV17L, MSH2, MTBP, MTF2, MTOR, MUL1, MYADM, MYOC, NANOS2, NEK2, NME6, NOC2L, NOL3, NPM1, NUBP1, OMA1, OPA1, OSM, OTUB1, PARL, PATL2,
PAX5, PFN1, PFN2, PHF1, PICK1, PID1, PIF1, PINK1, PLEKHH2, PLK1, PML, POT1, PPFIA1, PPIF, PRELID1, PRKAR1A, PRKCD, PRKN, PSMD10, PSMG2, RAD1, RDX, RGCC, RPS6KA2, S1PR1,
SAR1A, SBDS, SCFD1, SCIN, SET, SETMAR, SHANK1, SHANK3, SHROOM2, SIN3A, SIRT1, SKI, SLC25A5, SLC35F6, SLIT2, SNCA, SPECC1L, SPI1, SPTA1, SPTAN1, SPTB, SPTBN1, SPTBN2, SPTBN4, SPTBN5,
STIL, STMN1, STMN2, SUPT6H, SYT4, TACSTD2, TAF7, TBC1D30, TBC1D4, TBC1D7, TBCD, TERF1, TERF2, TERF2IP, TET1, TEX14, TIGAR, TINF2, TMEM67, TMOD1, TMOD2, TMOD3, TMOD4, TMSB10, TMSB4X,
TMSB4Y, TOM1L1, TOM1L2, TP53, TPR, TRIAP1, TRIM37, TRIM54, TRIM9, TRIOBP, TRIP12, TTK, TWF1, TWF2, TWIST1, UBE2B, UBE2C, UBE2D1, UBE2E1, UBR5, UCN, USP17L2, VAT1, VIL1, VILL,
WAPL, WASF2, ZNF207

Link: http://amigo.geneontology.org/amigo/term/GO:0010639
